# Peptidases (PEPT)

Organism: Drosophila melanogaster
Source: FlyBase gene groups

Metallopeptidases (MPEPT) (118):
- Acer (Angiotensin-converting enzyme-related)
- AdamTS-A (ADAM metallopeptidase with thrombospondin type 1 motif A)
- AdamTS-B (ADAM metallopeptidase with thrombospondin type 1 motif B)
- Afg3l2 (AFG3 like matrix AAA peptidase subunit 2)
- Ance (Angiotensin converting enzyme)
- ApepP (Aminopeptidase P)
- CG10051 (uncharacterized protein)
- CG10062 (uncharacterized protein)
- CG10073 (uncharacterized protein)
- CG10081 (uncharacterized protein)
- CG10280 (uncharacterized protein)
- CG10588 (uncharacterized protein)
- CG10602 (uncharacterized protein)
- CG11865 (uncharacterized protein)
- CG11951 (uncharacterized protein)
- CG11961 (uncharacterized protein)
- CG12374 (uncharacterized protein)
- CG13160 (uncharacterized protein)
- CG13630 (uncharacterized protein)
- CG14820 (uncharacterized protein)
- CG15253 (uncharacterized protein)
- CG15254 (uncharacterized protein)
- CG15255 (uncharacterized protein)
- CG17633 (uncharacterized protein)
- CG18417 (uncharacterized protein)
- CG18585 (uncharacterized protein)
- CG2224 (uncharacterized protein)
- CG2915 (uncharacterized protein)
- CG30043 (uncharacterized protein)
- CG30047 (uncharacterized protein)
- CG30049 (uncharacterized protein)
- CG3097 (uncharacterized protein)
- CG31019 (uncharacterized protein)
- CG3107 (uncharacterized protein)
- CG3108 (uncharacterized protein)
- CG31198 (uncharacterized protein)
- CG31233 (uncharacterized protein)
- CG31343 (uncharacterized protein)
- CG31445 (uncharacterized protein)
- CG32379 (uncharacterized protein)
- CG32473 (uncharacterized protein)
- CG33012 (uncharacterized protein)
- CG3502 (uncharacterized protein)
- CG4017 (uncharacterized protein)
- CG42335 (uncharacterized protein)
- CG42750 (uncharacterized protein)
- CG4408 (uncharacterized protein)
- CG44837 (uncharacterized protein)
- CG46339 (uncharacterized protein)
- CG4678 (uncharacterized protein)
- CG4751 (uncharacterized protein)
- CG5131 (uncharacterized protein)
- CG5188 (uncharacterized protein)
- CG5715 (uncharacterized protein)
- CG5849 (uncharacterized protein)
- CG6154 (uncharacterized protein)
- CG6696 (uncharacterized protein)
- CG6763 (uncharacterized protein)
- CG6974 (uncharacterized protein)
- CG7025 (uncharacterized protein)
- CG7631 (uncharacterized protein)
- CG7653 (uncharacterized protein)
- CG7791 (uncharacterized protein)
- CG8539 (uncharacterized protein)
- CG8560 (uncharacterized protein)
- CG8562 (uncharacterized protein)
- CG8563 (uncharacterized protein)
- CG8564 (uncharacterized protein)
- CG8773 (uncharacterized protein)
- CG8774 (uncharacterized protein)
- CG9416 (uncharacterized protein)
- CG9581 (uncharacterized protein)
- Cndp2 (Cytosolic non-specific dipeptidase 2)
- CSN5 (COP9 signalosome subunit 5)
- Dip-B (Dipeptidase B)
- Dip-C (Dipeptidase C)
- DppIII (Dipeptidyl aminopeptidase III)
- eIF3f1 (eukaryotic translation initiation factor 3 subunit f1)
- eIF3f2 (eukaryotic translation initiation factor 3 subunit f2)
- eIF3h (eukaryotic translation initiation factor 3 subunit h)
- grsm (granny smith)
- Ide (Insulin degrading metalloproteinase)
- Invadolysin (invadolysin)
- Kul (Kuzbanian-like)
- kuz (kuzbanian)
- Meltrin (meltrin)
- mh (maternal haploid)
- Mmp1 (Matrix metalloproteinase 1)
- Mmp2 (Matrix metalloproteinase 2)
- Nep1 (Neprilysin 1)
- Nep2 (Neprilysin 2)
- Nep3 (Neprilysin 3)
- Nep4 (Neprilysin 4)
- Nep5 (Neprilysin 5)
- Nep6 (Neprilysin 6)
- Nep7 (Neprilysin 7)
- Nna1 (Nna1 carboxypeptidase)
- Nrd1 (Nardilysin)
- Psa (Puromycin sensitive aminopeptidase)
- Rpn11 (Regulatory particle non-ATPase 11)
- S2P (site-2 protease)
- Semp1 (Seminal metalloprotease-1)
- sona (sol narae)
- SP1029 (SP1029)
- Spg7 (Paraplegin)
- Sras (severas)
- ste24a (prenyl protease type I)
- ste24b (ste24b prenyl protease type I)
- ste24c (ste24c prenyl protease type I)
- stl (stall)
- superdeath (Suppressor of ER stress-induced death)
- svr (silver)
- Tace (tace)
- tld (tolloid)
- tok (tolkin)
- und (uninitiated)
- UQCR-C1 (Ubiquinol-cytochrome c reductase core protein 1)
- YME1L (YME1 like ATPase)

Serine peptidases (SPEPT) (231):
alphaTry, amon, betaTry, CG10041, CG10232, CG10405, CG10469, CG10472, CG10477, CG10587, CG10663, CG10764, CG11034, CG11037, CG11110, CG11192, CG11313, CG11529, CG11626, CG11664, CG11668, CG11670, CG11836, CG11841, CG11842,
CG11843, CG11911, CG11912, CG12133, CG12256, CG12951, CG1299, CG1304, CG13430, CG13744, CG14227, CG14642, CG14760, CG14780, CG14823, CG14892, CG16710, CG16749, CG16998, CG17234, CG17239, CG17404, CG17475, CG17477, CG17571,
CG17684, CG1773, CG18179, CG18180, CG18493, CG18636, CG18735, CG18754, CG2200, CG2493, CG2528, CG30002, CG30025, CG30031, CG30082, CG30083, CG30087, CG30088, CG30091, CG30098, CG30187, CG30283, CG30286, CG30287, CG30288,
CG30289, CG30371, CG30375, CG30414, CG31219, CG31220, CG31265, CG31269, CG31681, CG31821, CG31823, CG31954, CG32260, CG32269, CG32270, CG32271, CG32277, CG32374, CG32376, CG32483, CG3251, CG32523, CG32755, CG32808, CG33159,
CG33160, CG33226, CG33458, CG33459, CG33461, CG33462, CG3355, CG34290, CG34409, CG34458, CG3589, CG3650, CG3700, CG3734, CG3739, CG3744, CG3795, CG3916, CG4053, CG43110, CG43335, CG43336, CG43742, CG4572, CG4613,
CG4815, CG4914, CG4927, CG5246, CG5255, CG5355, CG5909, CG6041, CG6048, CG6435, CG6462, CG6592, CG6865, CG7142, CG7432, CG7542, CG7829, CG8170, CG8172, CG8299, CG8329, CG8870, CG8952, CG9240, CG9294,
CG9372, CG9631, CG9649, CG9676, CG9733, CG9737, CG9953, ClpP, Corin, deltaTry, Dpp10, ea, epsilonTry, Erasp, etaTry, flz, Fur1, Fur2, gammaTry, gd, grass, Hayan, hiro, HtrA2, iotaTry,
Jon25Bi, Jon25Bii, Jon25Biii, Jon44E, Jon65Ai, Jon65Aii, Jon65Aiii, Jon65Aiv, Jon66Ci, Jon66Cii, Jon74E, Jon99Ci, Jon99Cii, Jon99Ciii, Jon99Fi, Jon99Fii, l(2)k05911, lambdaTry, Lon, modSP, MP1, ndl, Np, ome, otu,
Phae1, Phae2, psh, rho, rho-4, rho-6, rho-7, ru, S1P, Sb, Sems, Send1, Send2, Ser12, Ser6, Ser7, Ser8, snk, Sp212, Sp7, SPE, spirit, stet, teq, thetaTry,
TppII, tpr, Try29F, twr, yip7, zetaTry

L,d-carboxypeptidases (LDCPEPT) (1):
- PGRP-SA (Peptidoglycan recognition protein SA)

Threonine peptidases (TPEPT) (13):
CG7860, Prosbeta5R2, Prosbeta5R1, CG17636, Prosbeta5, Tasp1, Prosbeta1, CG1492, Prosbeta2R2, CG4829, Ggt-1, Prosbeta2, Prosbeta2R1

Cysteine peptidases (CPEPT) (71):
- Atg4a (Autophagy-related 4a)
- Atg4b (Autophagy-related 4b)
- CalpA (Calpain-A)
- CalpB (Calpain-B)
- caly (calypso)
- CG10098 (uncharacterized protein)
- CG12231 (uncharacterized protein)
- CG14142 (uncharacterized protein)
- CG1440 (uncharacterized protein)
- CG32110 (uncharacterized protein)
- CG32147 (uncharacterized protein)
- CG33108 (uncharacterized protein)
- CG42529 (uncharacterized protein)
- CG4968 (uncharacterized protein)
- CG7222 (uncharacterized protein)
- CG7332 (uncharacterized protein)
- CG7857 (uncharacterized protein)
- CtsB (Cathepsin B)
- CtsF (Cathepsin F)
- CtsK1 (Cathepsin K1)
- CtsK2 (Cathepsin K2)
- CtsL1 (Cathepsin L1)
- CtsL2 (Cathepsin L2)
- CtsL3 (Cathepsin L3)
- CtsL4 (Cathepsin L4)
- CYLD (Cylindromatosis)
- Damm (Death associated molecule related to Mch2 caspase)
- Dcp-1 (Death caspase-1)
- Decay (Death executioner caspase related to Apopain/Yama)
- Den1 (Deneddylase 1)
- Dredd (Death related ced-3/Nedd2-like caspase)
- Drice (Death related ICE-like caspase)
- Dronc (Death regulator Nedd2-like caspase)
- Duba (Deubiquitinating enzyme A)
- DUBAI (Deubiquitinating apoptotic inhibitor)
- faf (fat facets)
- Josd (Josephin domain containing)
- l(3)72Dp (lethal (3) 72Dp)
- l(3)72Dr (lethal (3) 72Dr)
- not (non-stop)
- PIG-K (Phosphatidylinositol glycan anchor biosynthesis class K)
- pira (pirate)
- puf (puffyeye)
- scny (scrawny)
- sol (small optic lobes)
- Sse (Separase)
- Strica (Ser/Thr-rich caspase)
- trbd (trabid)
- Uch (Ubiquitin carboxy-terminal hydrolase)
- Uch-L5 (Ubiquitin carboxy-terminal hydrolase L5)
- Uch-L5R (Uch-L5-related)
- Ufsp1 (UFM1 specific peptidase 1)
- Ufsp2 (UFM1 specific peptidase 2)
- Ulp1 (Ulp1)
- Usp1 (Ubiquitin specific protease 1)
- Usp10 (Ubiquitin specific protease 10)
- Usp12-46 (Ubiquitin-specific protease 12/46)
- Usp14 (Ubiquitin specific protease 14)
- Usp15-31 (Ubiquitin specific protease 15/31)
- Usp16-45 (Ubiquitin specific protease 16/45)
- Usp2 (Ubiquitin specific protease 2)
- Usp20-33 (Ubiquitin specific protease 20/33)
- Usp30 (Ubiquitin specific protease 30)
- Usp32 (Ubiquitin specific protease 32)
- Usp47 (Ubiquitin specific protease 47)
- Usp5 (Ubiquitin specific protease 5)
- Usp7 (Ubiquitin-specific protease 7)
- Usp8 (Ubiquitin specific protease 8)
- velo (veloren)
- Vtld (Viral tegument-like deubiquitinase)
- Yod1 (Yod1 deubiquitinase)

Aspartic peptidases (APEPT) (17):
Bace, cathD, CG10104, CG17134, CG17283, CG31661, CG31926, CG31928, CG33128, CG5860, CG5863, CG6508, Pgcl, Psn, rngo, Spp, SppL

Ubiquitin-like protein peptidases (ULPP) (54):
- otu (ovarian tumor)
- CG2224 (uncharacterized protein)
- Usp15-31 (Ubiquitin specific protease 15/31)
- Uch-L5R (Uch-L5-related)
- CG14142 (uncharacterized protein)
- CG42529 (uncharacterized protein)
- scny (scrawny)
- Duba (Deubiquitinating enzyme A)
- puf (puffyeye)
- Usp10 (Ubiquitin specific protease 10)
- caly (calypso)
- CYLD (Cylindromatosis)
- Usp8 (Ubiquitin specific protease 8)
- Usp5 (Ubiquitin specific protease 5)
- DUBAI (Deubiquitinating apoptotic inhibitor)
- Uch-L5 (Ubiquitin carboxy-terminal hydrolase L5)
- velo (veloren)
- Usp1 (Ubiquitin specific protease 1)
- eIF3h (eukaryotic translation initiation factor 3 subunit h)
- CSN5 (COP9 signalosome subunit 5)
- Usp2 (Ubiquitin specific protease 2)
- Ufsp1 (UFM1 specific peptidase 1)
- Usp47 (Ubiquitin specific protease 47)
- Usp32 (Ubiquitin specific protease 32)
- CG12231 (uncharacterized protein)
- eIF3f2 (eukaryotic translation initiation factor 3 subunit f2)
- CG3251 (uncharacterized protein)
- Usp20-33 (Ubiquitin specific protease 20/33)
- Ulp1 (Ulp1)
- Yod1 (Yod1 deubiquitinase)
- trbd (trabid)
- eIF3f1 (eukaryotic translation initiation factor 3 subunit f1)
- Den1 (Deneddylase 1)
- CG7332 (uncharacterized protein)
- Ufsp2 (UFM1 specific peptidase 2)
- Vtld (Viral tegument-like deubiquitinase)
- Usp30 (Ubiquitin specific protease 30)
- CG32110 (uncharacterized protein)
- Usp16-45 (Ubiquitin specific protease 16/45)
- Josd (Josephin domain containing)
- CG4968 (uncharacterized protein)
- Atg4a (Autophagy-related 4a)
- Usp7 (Ubiquitin-specific protease 7)
- Rpn11 (Regulatory particle non-ATPase 11)
- CG4751 (uncharacterized protein)
- CG7222 (uncharacterized protein)
- pira (pirate)
- faf (fat facets)
- Atg4b (Autophagy-related 4b)
- Uch (Ubiquitin carboxy-terminal hydrolase)
- Usp14 (Ubiquitin specific protease 14)
- not (non-stop)
- CG7857 (uncharacterized protein)
- Usp12-46 (Ubiquitin-specific protease 12/46)

Identifier: FBgg0001397
Parent terms: subgroup of Hydrolases (HYD)
Child terms with annotated genes: Metallopeptidases (MPEPT) (118); Serine peptidases (SPEPT) (231); L,d-carboxypeptidases (LDCPEPT) (1); Threonine peptidases (TPEPT) (13); Cysteine peptidases (CPEPT) (71); Aspartic peptidases (APEPT) (17); Ubiquitin-like protein peptidases (ULPP) (54)
